tRNA wobble uridine modification
Danio rerio, Gene Ontology annotations

The process in which a uridine at position 34 of a tRNA is post-transcriptionally modified. The wobble nucleoside of the tRNA sequence  (position 34) corresponds to the first position of the anticodon.

Identifier: GO:0002098
Parent terms: is a tRNA wobble base modification
Child terms with annotated genes: tRNA wobble position uridine thiolation (4); tRNA wobble base 5-methoxycarbonylmethyl-2-thiouridinylation (1); mitochondrial tRNA wobble uridine modification (3)
Aspect: biological process
Evidence codes: IBA biological aspect of ancestor; IEA electronic annotation; ISS sequence or structural similarity

Genes annotated directly (8):
- gtpbp3 (GTP binding protein 3, mitochondrial): involved in, IBA
- alkbh8 (alkB homolog 8, tRNA methyltransferase): involved in, IBA
- elp4 (elongator acetyltransferase complex subunit 4): involved in, IEA; IBA
- kti12 (KTI12 chromatin associated homolog): involved in, IBA
- mocs3 (molybdenum cofactor synthesis 3): involved in, ISS; IEA
- ctu2 (cytosolic thiouridylase subunit 2 homolog (S. pombe)): involved in, IEA; ISS
- elp3 (elongator acetyltransferase complex subunit 3): involved in, ISS
- ctu1 (cytosolic thiouridylase subunit 1 homolog (S. pombe)): involved in, IEA; ISS

Genes annotated directly: involved in, IEA (6):
- elp1 (elongator acetyltransferase complex subunit 1)
- elp2 (elongator acetyltransferase complex subunit 2)
- elp5 (elongator acetyltransferase complex subunit 5)
- elp6 (elongator acetyltransferase complex subunit 6)
- mto1 (mitochondrial tRNA translation optimization 1)
- urm1 (ubiquitin related modifier 1)

Further genes annotated to more specific terms (1):
- trmu (tRNA 5-methylaminomethyl-2-thiouridylate methyltransferase)
